Organism: Homo sapiens
Source: Enrichr library Elsevier Pathway Collection
Set type: genes taking part in a curated pathway
Resource: http://www.transgene.ru/disease-pathways/

Genes (19):
IL6, JAK1, TNFRSF1A, IL6ST, SOCS3, SOCS1, IFNB1, IFNGR1, JAK2, TNF, STAT1, IFNGR2, STAT3, IFNAR1, IFNAR2, IFNG, IL6R, TYK2, IFNA1

Gene list: SOCS in Negative Feedback Regulation in Myocarditis
